Organism: Homo sapiens
Source: Harmonizome dataset PFOCR Pathway Figure Associations 2023
Set type: pathway

Genes (11):
- AR (androgen receptor)
- BCAS2 (BCAS2 pre-mRNA processing factor)
- FHL2 (four and a half LIM domains 2)
- GPT (glutamic--pyruvic transaminase)
- GRB2 (growth factor receptor bound protein 2)
- HDAC2 (histone deacetylase 2)
- MTA1 (metastasis associated 1)
- PELP1 (proline, glutamate and leucine rich protein 1)
- RAF1 (Raf-1 proto-oncogene, serine/threonine kinase)
- STAT3 (signal transducer and activator of transcription 3)
- SUMO2 (small ubiquitin like modifier 2)

Gene set: PMC1876599__F3
Functional and biological properties of the nuclear receptor coregulator PELP1/MNAR (Pathway Figure Optical Character Recognition, )
Study: PMC1876599
Link: https://pfocr.wikipathways.org/figures/PMC1876599__F3.html
